MAZ (MYC associated zinc finger protein)
Homo sapiens, ChEA3 tissue library, breast

Content: genes co-expressed with the factor in samples of this tissue

Co-expressed genes (300):
PPP4C, KIF22, ZNF768, ZNF48, SMARCD2, CHMP1A, FBP1, DYNC2I2, PTPA, ZNF512B, TARBP2, BOLA1, APH1A, CENPB, SAPCD2, DBNDD1, ADRA2C, SAMD1, THEM6, GNB2, ZDHHC12, MCRS1, STARD10, BCAS3, AKT1,
TBC1D10B, ZNF687, FNDC10, KRT18, FLYWCH2, CACNG4, TBX2, PRMT6, MRPS34, SPATA2L, LSM14B, RXRA, NACC1, RAB15, RNF40, PPP1CA, DDX49, FBXL19, UCK1, ALDOA, CYB561, TSEN54, KRT8, PAGR1, NELFCD,
SLC25A10, MACROD1, FAM120AOS, ZNRF1, RPUSD1, FOXA1, CTU2, CERS2, DPP3, PRPF6, ZBTB42, MCM7, DNPEP, UBFD1, DYNLL2, NPEPL1, PPP1R26, CBFA2T3, MPG, G6PD, AP1M2, AAMP, ADRM1, HCN2, ZBTB12,
SLC25A1, RNF208, RPS2, EIF3C, ARF5, WDR5, EEF1A2, TRAP1, TAF6, IPO4, PUF60, MRPL28, TUFM, TRAPPC6A, UFSP1, ISOC2, DDX23, CBX8, U2AF2, TMEM205, NUDT16L1, COPE, STRA13, RAB1B, DCTPP1,
NHP2, PSMD6, MYBL2, MRPL9, AP1S1, STUB1, RCC2, LLGL2, MKS1, DOLPP1, PWWP2B, ZNF629, OXLD1, CIZ1, PCNX3, SDHAF1, PSMD4, PAXX, ABCA2, CCDC85C, CH507-9B2.3, NUP210, SLC25A39, MYG1, SEMA4C,
LIG1, PI4KB, ATP5MC2, TSPAN15, DRC4, DCLRE1B, HEATR6, LRRC24, DCAF7, PIERCE1, TRIM37, EDC4, TMEM52, CDT1, SSNA1, CNNM3, SLC29A2, SPR, ENSA, PKMYT1, PIK3R2, PIAS3, H2AX, PPDPF, YDJC,
SULT2B1, PRRT3, ARFGAP2, IL17D, RNF223, GPR27, HSPB1, FTSJ3, TACO1, ISOC1, YBX2, FAM234A, CDH24, RARG, LDOC1, ZNHIT2, SF3B4, POP7, GFER, PPP1R37, RPL18, CXXC5, MCM2, MRPL41, TDH,
HMGN1, ESRP2, CNNM4, GNAS, CLDN3, PIEZO1, RMI2, SEPHS2, ASCL2, CDC50B, GET4, UBTF, SETDB1, SPATA2, TMEM121, CORO1B, GMEB2, GNG13, PATZ1, EARS2, PAFAH1B3, DHX38, SRSF9, MPND, CHLSN,
KREMEN2, TRIM28, NDUFB10, RAB40C, GTF3C5, RCC1L, ANTKMT, SLC4A2, CBS, BCKDHA, REPIN1, RPL13, LRRC45, GSE1, THOC7, BOD1, PACS2, RTL8B, MLST8, EEF1D, NME4, PYGO2, FAM174B, DDX41, MTA1,
CLN6, BRF1, TIMELESS, PPM1D, KRT19, DHPS, SMKR1, KRT80, SEZ6L2, MRPL10, ZNF837, DNAJA3, CACNA1H, BOLA2B, MEPCE, HSD17B10, SPTSSB, OSR2, CEP15, PFKL, TCF3, PSMC5, TM7SF2, GTF3C1, RBM38,
FAM89B, SURF1, CARM1, ABHD11, MANEAL, HIPK1, METTL26, NIPSNAP1, MRPS2, MYH14, EEIG1, GRHL2, HAGHL, GPS1, TMEM250, GRB2, COG4, GFRA1, PIAS4, DGCR6L, ABHD16B, METRN, RPS6KB1, CDIPT, DNAAF5,
ITPK1, THOC6, ZFPL1, H1-10, LAGE3, PPFIA3, EMP2, TAOK2, IQCE, ADISSP, USP32, PRCC, PODXL2, IRF2BP1, RBM4, ZMYND19, CDK4, TCEA2, TAF6L, ZNF467, TJP3, FRAT2, RUSC1, INO80E, FAM171A2
